Organism: Candida dubliniensis CD36
Source: Gene Ontology annotations
Aspect: molecular function
Evidence codes: IEA electronic annotation

Genes annotated directly (1):
- OFD1 (oxidative DNA demethylase): enables, IEA

Further genes annotated to more specific terms (3):
CD36_16390, CD36_40320, CD36_52680

GO term: 2-oxoglutarate-dependent dioxygenase activity
Catalysis of the reaction: A + 2-oxoglutarate + O2 = B + succinate + CO2. This is an oxidation-reduction (redox) reaction in which hydrogen or electrons are transferred from 2-oxoglutarate and one other donor, and one atom of oxygen is incorporated into each donor.
Identifier: GO:0016706
Synonyms: 2-oxoglutarate dioxygenase activity; oxidoreductase activity, acting on paired donors, with incorporation or reduction of molecular oxygen, 2-oxoglutarate as one donor, and incorporation of one atom each of oxygen into both donors
Parent terms: is a oxidoreductase activity, acting on paired donors, with incorporation or reduction of molecular oxygen; is a dioxygenase activity
Child terms with annotated genes: histone H3K4me/H3K4me2/H3K4me3 demethylase activity (1); trimethyllysine dioxygenase activity (1); alpha-ketoglutarate-dependent xanthine dioxygenase activity (1)
